Phenotype: lipid droplet
Species: Drosophila melanogaster
Database: FlyBase phenotype annotations (phenotypic class, or the anatomical structure affected)

Genes whose perturbation gives this phenotype (80):
- Acbp6 (Acyl-CoA binding protein 6): Acbp6<Δ1> (adult stage, conditional) PMID:37989752
- adp (adipose): adp<1> (larval stage) PMID:38741287; adp<60> PMID:12717455
- AkhR (Adipokinetic hormone receptor): AkhR<1> PMID:17488184; AkhR<2> PMID:17488184
- Arc1 (Activity-regulated cytoskeleton associated protein 1): Arc1<E8> (larval stage) PMID:34323271
- Arl6IP1 (ADP-ribosylation factor-like 6 interacting protein 1): Arl6IP1<KO2> (increased number, third instar larval stage) PMID:35346366; Arl6IP1<KO1> (increased number, third instar larval stage) PMID:35346366
- Atf3 (Activating transcription factor 3): Atf3<76> PMID:22851689
- bmm (brummer): bmm<1> (adult stage, increased number) PMID:34788284; bmm<1> (increased number, male) PMID:31961851
- Cdc14 (Cell division cycle 14): Cdc14<Δ1> (larval stage) PMID:29945873
- Cds (CDP-diacylglycerol synthase): Cds<1> (ectopic) PMID:21533227
- CG2145 (uncharacterized protein): Arlr<364> (adult stage) PMID:37803019; Arlr<262> (adult stage, increased number) PMID:37803019
- CG33474 (uncharacterized protein): Pex11g<Gal4> (adult stage, nutrition conditional) PMID:38649521
- CG3740 (uncharacterized protein): CG3740<CRISPR> (adult stage) PMID:38335241
- CPT2 (Carnitine palmitoyltransferase 2): Cpt2<δ3> PMID:25588812
- crc (cryptocephal): crc<MI02300-GFSTF.1> (adult stage) PMID:38457339
- crq (croquemort): crq<unspecified> (larval stage) PMID:32009293
- CYLD (Cylindromatosis): CYLD<f00814> (increased number) PMID:17553907; CYLD<f00814> PMID:17553907
- DCTN1-p150 (Dynactin 1, p150 subunit): DCTN1-p150<Gl-1> (maternal effect) PMID:11854311
- Dhc64C (Dynein heavy chain 64C): Dhc64C<8-1> PMID:10704445; Dhc64C<6-10> PMID:10704445
- dop (drop out): dop<1> PMID:21253006; dop<1> (embryonic stage) PMID:16934003
- egr (eiger): egr<1> (adult stage, increased number) PMID:32715522
- Erk7 (Extracellularly regulated kinase 7): Erk7<1> (increased number) PMID:33369866
- ERp44 (Endoplasmic reticulum protein 44): ERp44<f20> (larval stage) PMID:34031268
- for (foraging): for<0> (larval stage) PMID:33944658
- Gart (GART trifunctional enzyme): Gart<2A-GAL4> (adult stage) PMID:37531254
- grnd (grindelwald): grnd<MI05292> (adult stage, increased number) PMID:32715522
- HDAC6 (Histone deacetylase 6): HDAC6<KO> (adult stage, progressive) PMID:28966044
- Hr96 (Hormone receptor-like in 96): Hr96<+tHa> PMID:19945405; Hr96<1> PMID:19945405
- Hsl (Hormone-sensitive lipase): Hsl<b24> PMID:22505614
- ifc (infertile crescent): ifc<KO> (adult stage, somatic clone) PMID:28507162; ifc<4> (adult stage) PMID:24339790
- Jabba (jabba): Jabba<zl01> PMID:23084995; Jabba<zl01> (embryonic stage) PMID:36805634; Jabba<DL> (embryonic stage) PMID:36805634
- klar (klarsicht): klar<1> PMID:9491895; klar<marb-FN1> PMID:15647372; klar<marb-BX18> PMID:15647372; 11 more
- lilli (lilliputian): lilli<XS575> (germline clone) PMID:11171404
- Lpin (Lipin): Lpin<RNAi.hs> (larval stage, heat sensitive) PMID:26490996
- LpR1 (Lipophorin receptor 1): LpR1<Df> (decreased number, larval stage) PMID:33893307
- LpR2 (Lipophorin receptor 2): LpR2<Df> PMID:21347279
- Lsd-1 (Lipid storage droplet-1): Lsd1<1> PMID:21035762; Lsd1<150> PMID:22505614; Lsd1<38> PMID:22505614; 4 more
- Lsd-2 (Lipid storage droplet-2): Lsd2<KG00149> (adult stage) PMID:28966044; Lsd2<KG00149> PMID:22505614; Lsd2<BG00016> (embryonic stage) PMID:16051169; 3 more
- Marf (Mitochondrial assembly regulatory factor): Marf<ninaE.GD11094> (adult stage, increased number) PMID:39187706; Marf<B> PMID:25313867; Marf<ninaE.GD11094> (adult stage, cell non-autonomous) PMID:28965825; 1 more
- MetRS-m (Methionyl-tRNA synthetase, mitochondrial): MetRS-m<ninaE.KK108492> (adult stage, cell non-autonomous) PMID:28965825
- mir-125 (mir-125 stem loop): mir-125<Δ.cSa> (adult stage) PMID:34100717
- mir-210 (mir-210 stem loop): mir-210<Δ130> (adult stage, increased number) PMID:32913227
- Mp (Multiplexin): Mp<f03008> PMID:21477650; Mp<f07253> PMID:21477650
- mrt (martik): mrt<A-3> (larval stage) PMID:30208321
- Mtp (Microsomal triacylglycerol transfer protein): Mtp<2L3637> PMID:23132924; Mtp<2L4501> PMID:23132924
- Mtpalpha (Mitochondrial trifunctional protein alpha subunit): Mtpα<KO> PMID:22342726
- Mtpbeta (Mitochondrial trifunctional protein beta subunit): Mtpβ<KO> PMID:22342726
- Nazo (nazo): Nazo<KO> (adult stage) PMID:38335241
- ND-42 (NADH dehydrogenase (ubiquinone) 42 kDa subunit): ND-42<ninaE.GD6220> (adult stage, increased number) PMID:39187706; ND-42<ninaE.GD6220> (adult stage, cell non-autonomous) PMID:28965825
- Ndg (Nidogen): Ndg<2> (larval stage) PMID:30260959; Ndg<1> (larval stage) PMID:30260959
- Nepl15 (Neprilysin-like 15): Nepl15<ko67> (adult stage) PMID:33483521; Nepl15<ko88> (adult stage) PMID:33483521; Nepl15<ko88> (larval stage) PMID:33483521; 1 more
- NimB5 (Nimrod B5): NimB5<SK1> (larval stage) PMID:32009293
- osi (orsai): osi<100B> (larval stage) PMID:36266680
- P5CS (Delta[1]-pyrroline-5-carboxylate synthase): P5cs<67> (adult stage, increased number) PMID:32770108
- Pcyt1 (Phosphocholine cytidylyltransferase 1): Pcyt1<16919> PMID:21533227
- PGRP-LB (Peptidoglycan recognition protein LB): PGRP-LB<Δ> (adult stage, conditional) PMID:29398649
- PGRP-LC (Peptidoglycan recognition protein LC): PGRP-LC<Δ5> (adult stage) PMID:34588219; PGRP-LC<ΔE> (adult stage) PMID:34107298; PGRP-LC<Δ5> (adult stage, conditional) PMID:34588219
- Ppat-Dpck (Bifunctional Phosphopantetheine adenylyltransferase - Dephospho-CoA kinase): Ppat-Dpck<43>
- Pss (Phosphatidylserine synthase): Pss<KG06018> (increased number) PMID:31869331
- puml (pummelig): puml<1> (adult stage) PMID:31164391
- Pxt (Peroxinectin-like): Pxt<f01000> (oogenesis) PMID:25808493
- Rab40 (Rab40): Rab40<indel> (early third instar larval stage) PMID:34469730
- Rel (Relish): Rel<E20> (adult stage) PMID:34588219; Rel<E20> (adult stage, nutrition conditional) PMID:31080057
- Sec22 (Secretory 22): Sec22<ERM1> (somatic clone) PMID:25670863
- Seipin (seipin): Seipin<null> (somatic clone) PMID:24807223; Seipin<null> PMID:21533227; Seipin<null> (ectopic) PMID:21533227
- SERCA (Sarco/endoplasmic reticulum Ca(2+)-ATPase): SERCA<Kum170> (somatic clone) PMID:24807223
- sicily (severe impairment of CI with lengthened youth): sicily<E> (adult stage, somatic clone) PMID:28965825
- Sk2 (Sphingosine kinase 2): Sk2<KG05894> (adult stage) PMID:24339790
- SREBP (Sterol regulatory element binding protein): SREBP<189> PMID:40038674
- srl (spargel): srl<KG08646> PMID:19910925
- Syx5 (Syntaxin 5): Syx5<EP2313> (adult stage) PMID:25670863
- Tace (tace): Tace<1> (adult stage, increased number) PMID:32715522
- Taf9 (TBP-associated factor 9): Taf9<17> (wandering third instar larval stage) PMID:28273089; Taf9<20> (wandering third instar larval stage) PMID:28273089
- Targ (Tarag): Targ<MB08536> (adult stage) PMID:34107298
- Tbc1d22 (TBC1 domain family member 22): Tbc1d22<46C> (adult stage, somatic clone - tissue specific) PMID:34469730; Tbc1d22<70A> (adult stage, somatic clone - tissue specific) PMID:34469730; Tbc1d22<46C> (adult stage, increased number, somatic clone - tissue specific) PMID:34469730; 1 more
- THADA (THADA): THADA<KO1> (adult stage) PMID:28399403
- TORIP (Torsin interacting protein): TORIP<Δ11> (larval stage) PMID:34313336
- Torsin (torsin): Torsin<KO78> (third instar larval stage) PMID:27453503; Torsin<KO78> (increased number, larval stage) PMID:34313336
- Trf2 (TATA box binding protein-related factor 2): Trf2<G0071> (second instar larval stage) PMID:28273089; Trf2<G0071> (third instar larval stage) PMID:28273089; Trf2<G0071> (wandering third instar larval stage) PMID:28273089
- tty (tweety): tty<MI12269> (larval stage) PMID:40450042
- whd (withered): whd<EY20655> PMID:25588812
